Glutathione (HMDB00125)
Homo sapiens, Enrichr library HMDB Metabolites

Set type: enzymes and proteins linked to a metabolite
Resource: http://www.hmdb.ca/downloads

Genes (42):
GGT1, GGT5, GGT6, GGT7, GLO1, GPX1, GPX2, GPX3, GPX4, GPX5, GPX6, GPX7, GSR, GSS, GSTA1, GSTA2, GSTA3, GSTA4, GSTA5, GSTK1, GSTM1, GSTM2, GSTM3, GSTM4, GSTM5,
GSTO1, GSTO2, GSTP1, GSTT1, GSTT2, GSTZ1, HAGH, HAGHL, LOC51064, LTC4S, MGST1, MGST2, MGST3, PTGDS2, PTGES, RALBP1, TXNDC12
